otitis media
Homo sapiens, Harmonizome dataset DISEASES Text-mining Gene-Disease Association Evidence Scores

A otitis which involves inflammation of the middle ear. (Human Disease Ontology, DOID_10754)

Set type: disease
Association: gene-disease associations from automated text-mining of biomedical literature
Measurement: association by text-mining

Genes (302):
HTRA3, PDZD11, CD79A, PLS1, MUC5B, FBXO11, IL1B, TLR2, A1BG, TNF, MCAT, COPB1, CKAP2, TLR4, MUC19, GK2, DEFB123, LYZ, PRTN3, LTF, PATE1, KSR1, CXCL8, DYNC2LI1, EEF1AKMT1,
ALB, HSF4, CD4, PPP2R2D, PPBPP1, MAP2K3, MUC2, TRIM71, MS4A2, MUC12, CAPN14, CD19, EYA4, TICRR, CFP, DEFB103B, C1R, TTLL1, MUC20, C1S, PGM2, DEFB1, SMCP, MUC4, MUC15,
CA4, RPL38, MPO, TUBE1, IL1A, CRP, HAX1, C1QA, CLEC3A, CLEC2B, NR2F6, MBL2, GJB2, DNAH11, CLEC10A, RNASE3, MYD88, MUC13, PER1, DEFB4A, DNAH1, SPPL2C, IL6, SOD2, DYNC1LI1,
SLC25A21, MAPK14, IDS, CDCA7, CAT, PGRMC1, SRRM2, LIPT1, BRI3, KANSL1, BTK, ACP3, CCDC40, BMP8A, PTGDS, SHOX, C3, TAC1, NFKBIA, CTSB, CD69, CCDC39, ICAM1, MAP3K7, MARK3,
GALNT14, SPEF2, A4GALT, TLR5, EARS2, TLR9, OXGR1, MUC1, TCERG1L, QRSL1, SELL, ERAS, HAS1, MUC7, CD248, NOTCH1, AK7, FETUB, AMBP, NCOA1, DEFB103A, TGIF1, FGF7, SPAG6, FCGR2A,
LY75, MCPH1, NANS, TTL, CA13, FCGR1BP, MUC17, DYNC2H1, CYLD, SPAG11B, EHF, SH3PXD2B, KIF7, FGF3, SRPX2, TLR1, PRAMEF10, GPX5, BLOC1S4, SUMF2, GPX4, MUC16, SCNN1A, PDLIM1, NDUFS7,
CFHR1, GPX1, C5AR1, DOCK1, DARS2, PRAMEF12, UNC119, CD68, ID1, PER2, SBDS, PTGDR2, C11orf40, TREM1, NDUFS4, PPP2R2A, CD84, BMP10, TF, FLNA, ARSD, MARK2, MAP3K13, NDUFS3, TSPO,
KIR2DL3, ENSA, SLC5A5, FGF10, AQP5, TYMP, BET1, BPI, NR1D1, KRTAP1-3, KRTAP1-1, MTO1, SRM, PRF1, LAP3, ELANE, C4A, CD22, SECISBP2, BTC, PLG, FGF6, GPR162, NARS1, MGP,
DHRS2, TBX1, TAMALIN, IGLV9-49, NT5C, KIR2DL1, BIN2, PCNA, CD40LG, ATP12A, ATP4A, NOD1, JUN, GALP, CD2BP2, AP2B1, FAIM2, SERPINA1, BMP6, SMAD2, PGM1, CD28, BCL10, BMP8B, KMT2A,
ACACB, MAP3K12, GNB1L, KNG1, DHRS9, FZD6, SLC43A2, ADSL, TPPP, ITGA2, DDIT3, C4B, CCL23, HP, DNAI1, CEACAM1, HPR, IL10, CA10, BCL6, MAPK11, RAC2, SFTPA2, DPP7, PERP,
IKBKB, BMP3, NT5C1A, BMP5, ATOH1, AMER1, DNASE1, HPX, GDF2, ESPN, BID, DPEP1, EPHA4, CFB, PGM3, PCP2, FGF5, MIF, MDH2, PER3, NTM, ALOX5, TGFB1, CD59, PTPRC,
MDH1, ITGAL, SEMA3F, PIGN, CTSS, CFAP74, BCAM, SPDEF, HM13, COCH, CTNS, OR10K1, NBPF10, LARS1, IL7, OR4F29, MMUT, IL7R, CD163, HMGA2, BMP2, MLANA, FOXN1, HSH2D, DAND5,
NR3C2, TFRC
